Organism: Homo sapiens
Source: miEAA, miRPathDB GO Biological process mature

microRNAs (23):
- hsa-miR-125a-5p
- hsa-miR-126-3p
- hsa-miR-133b
- hsa-miR-145-5p
- hsa-miR-146a-5p
- hsa-miR-153-3p
- hsa-miR-181a-5p
- hsa-miR-184
- hsa-miR-199a-5p
- hsa-miR-200c-3p
- hsa-miR-206
- hsa-miR-218-5p
- hsa-miR-22-3p
- hsa-miR-221-3p
- hsa-miR-224-5p
- hsa-miR-29b-3p
- hsa-miR-29c-3p
- hsa-miR-34a-3p
- hsa-miR-34a-5p
- hsa-miR-378a-3p
- hsa-miR-429
- hsa-miR-4799-5p
- hsa-miR-93-5p

microRNA set: development of primary female sexual characteristics
